microRNA set: GO0016538 cyclin dependent protein kinase regulator activity
Species: Homo sapiens
Database: miEAA, miRWalk GO mature

microRNAs (63):
hsa-miR-200c-3p, hsa-miR-30b-5p, hsa-miR-25-3p, hsa-miR-425-5p, hsa-miR-26a-5p, hsa-miR-195-5p, hsa-miR-196a-5p, hsa-miR-9-5p, hsa-miR-365a-3p, hsa-miR-155-5p, hsa-miR-16-1-3p, hsa-miR-26b-5p, hsa-miR-34a-5p, hsa-miR-106b-5p, hsa-miR-34b-5p, hsa-miR-124-3p, hsa-miR-449b-5p, hsa-miR-19a-3p, hsa-miR-744-5p, hsa-miR-34c-5p, hsa-miR-941, hsa-let-7e-5p, hsa-let-7b, hsa-miR-106b-3p, hsa-miR-192-5p,
hsa-miR-93-3p, hsa-miR-296-5p, hsa-miR-197-3p, hsa-miR-15a-5p, hsa-miR-424-5p, hsa-miR-200a-3p, hsa-miR-200b-3p, hsa-miR-449a, hsa-miR-18a-3p, hsa-miR-503-5p, hsa-miR-342-5p, hsa-miR-484, hsa-miR-520b-3p, hsa-miR-107, hsa-miR-16-5p, hsa-miR-125b-5p, hsa-miR-92a-3p, hsa-miR-302c-3p, hsa-miR-215-5p, hsa-miR-17-5p, hsa-miR-183-5p, hsa-miR-338-3p, hsa-miR-1-3p, hsa-miR-20a-5p, hsa-miR-185-5p,
hsa-miR-34b-3p, hsa-let-7f-5p, hsa-miR-302a-3p, hsa-miR-151a-3p, hsa-miR-126-3p, hsa-miR-93-5p, hsa-miR-15b-5p, hsa-miR-374b-5p, hsa-miR-103a-3p, hsa-miR-32-5p, hsa-miR-193b-3p, hsa-let-7b-5p, hsa-miR-19b-1-5p
